Organism: Schizosaccharomyces pombe
Source: PomBase single-locus phenotype annotations

Genes whose perturbation gives this phenotype (8):
- mdm31 (protein Mdm31): mdm31delta (deletion, cell growth assay) PMID:25483891
- mrp4 (mitochondrial 37S ribosomal protein uS2m): mrp4-77 (amino_acid_mutation, Not assayed or wild type, Flow cytometry data) PMID:33823662
- mts4 (proteasome regulatory particle base subunit RPN1): ptp1-1 (amino_acid_mutation, Not assayed or wild type, microscopy) PMID:41068765
- ppr3 (PPR repeat-containing protein Ppr3): ppr3-664 (partial_amino_acid_deletion, Not assayed or wild type, Flow cytometry data) PMID:33823662
- SPOM_SPAC12B10.01C (ubiquitin-protein ligase E3): hul6delta (deletion, microscopy) PMID:42489909
- trz2 (3'-tRNA-processing endonuclease Trz2): trz2+ (wild_type, Overexpression, microscopy) PMID:30393157
- vrs2 (valine--tRNA (Val) ligase Vrs2/Vas2): vrs2-642 (partial_amino_acid_deletion, Not assayed or wild type, Flow cytometry data) PMID:33823662
- yta12 (m-AAA protease Yta12): yta12delta (deletion, Other) PMID:35820914

Phenotype: decreased mitochondrial membrane potential
A physical cellular phenotype in which the mitochondrial membrane potential, i.e. the electric potential existing across the mitochondrial membrane, is smaller than normal.
Identifier: FYPO:0004944
Synonyms: decreased mitochondrial membrane polarization; decreased mitochondrial membrane potential during vegetative growth; reduced mitochondrial membrane potential
Parent terms: is a abnormal mitochondrion
